Organism: Drosophila melanogaster
Source: Gene Ontology annotations
Aspect: cellular component
Evidence codes: IBA biological aspect of ancestor

Genes annotated directly (1):
- ref(2)P (refractory to sigma P): is active in, IBA

GO term: aggresome
An inclusion body formed by dynein-dependent retrograde transport of an aggregated protein on microtubules.
Identifier: GO:0016235
Parent terms: is a inclusion body
